Organism: Homo sapiens
Source: Harmonizome dataset DisGeNET Gene-Disease Associations
Set type: disease
Association: gene-disease associations curated from genetic association studies
Measurement: genetic association by data aggregation from genome-wide association and other genetic association studies

Genes (12):
- CD44 (CD44 molecule (IN blood group))
- CEACAM5 (CEA cell adhesion molecule 5)
- CXCL1 (C-X-C motif chemokine ligand 1)
- CXCR2 (C-X-C motif chemokine receptor 2)
- EGFR (epidermal growth factor receptor)
- HAS3 (hyaluronan synthase 3)
- HES6 (hes family bHLH transcription factor 6)
- HSPG2 (heparan sulfate proteoglycan 2)
- KRAS (KRas proto-oncogene, GTPase)
- SDC2 (syndecan 2)
- SELE (selectin E)
- TNFRSF25 (TNF receptor superfamily member 25)

Set: Metastatic Colon Carcinoma
Link: https://www.disgenet.org/browser/0/1/0/C4744565
